Organism: Homo sapiens
Source: Enrichr library lncHUB lncRNA Co-Expression
Set type: genes whose expression correlates most with the named gene across public RNA-seq samples
Resource: https://amp.pharm.mssm.edu/lnchub/

Genes (100):
- ACCS (1-aminocyclopropane-1-carboxylate synthase homolog (inactive))
- ATP8B4 (ATPase phospholipid transporting 8B4 (putative))
- CYTL1 (cytokine like 1)
- TAS2R43 (taste 2 receptor member 43)
- ZNF660 (zinc finger protein 660)
- CEBPE (CCAAT enhancer binding protein epsilon)
- MPO (myeloperoxidase)
- EBLN2 (endogenous Bornavirus like nucleoprotein 2)
- DENND10 (DENN domain containing 10)
- TEC (tec protein tyrosine kinase)
- BTBD18 (BTB domain containing 18)
- P2RY8 (P2Y receptor family member 8)
- CXorf65 (chromosome X open reading frame 65)
- STAB1 (stabilin 1)
- RNASE3 (ribonuclease A family member 3)
- NFE2 (nuclear factor, erythroid 2)
- LTK (leukocyte receptor tyrosine kinase)
- MACROH2A1 (macroH2A.1 histone)
- VSTM1 (V-set and transmembrane domain containing 1)
- ELANE (elastase, neutrophil expressed)
- RFX8 (regulatory factor X8)
- ANKRD18A (ankyrin repeat domain 18A)
- AGAP4 (ArfGAP with GTPase domain, ankyrin repeat and PH domain 4)
- CPAP (centrosome assembly and centriole elongation protein)
- LINGO3 (leucine rich repeat and Ig domain containing 3)
- SLC26A8 (solute carrier family 26 member 8)
- PLPPR3 (phospholipid phosphatase related 3)
- IRAK3 (interleukin 1 receptor associated kinase 3)
- GFI1 (growth factor independent 1 transcriptional repressor)
- GPR174 (G protein-coupled receptor 174)
- PARVG (parvin gamma)
- TRERF1 (transcriptional regulating factor 1)
- RREB1 (ras responsive element binding protein 1)
- CST7 (cystatin F)
- NTNG2 (netrin G2)
- RASGRP2 (RAS guanyl releasing protein 2)
- GOLGA8K (golgin A8 family member K)
- CLTCL1 (clathrin heavy chain like 1)
- DMXL2 (Dmx like 2)
- FNDC3B (fibronectin type III domain containing 3B)
- SPDYE8 (speedy/RINGO cell cycle regulator family member E8)
- CD96 (CD96 molecule)
- EPX (eosinophil peroxidase)
- CSF3R (colony stimulating factor 3 receptor)
- POLG2 (DNA polymerase gamma 2, accessory subunit)
- ARMH1 (armadillo like helical domain containing 1)
- GOLGA8O (golgin A8 family member O)
- TSPOAP1 (TSPO associated protein 1)
- SPDYE6 (speedy/RINGO cell cycle regulator family member E6)
- CLEC11A (C-type lectin domain containing 11A)
- PRRT4 (proline rich transmembrane protein 4)
- MS4A3 (membrane spanning 4-domains A3)
- GOLGA8Q (golgin A8 family member Q)
- NCBP3 (nuclear cap binding subunit 3)
- HGF (hepatocyte growth factor)
- FAM95C (family with sequence similarity 95 member C)
- HRH4 (histamine receptor H4)
- LYST (lysosomal trafficking regulator)
- CTSW (cathepsin W)
- ATG16L2 (autophagy related 16 like 2)
- PEAK3 (PEAK family member 3)
- CTSG (cathepsin G)
- AGO4 (argonaute RISC component 4)
- NUTM2G (NUT family member 2G)
- RGL4 (ral guanine nucleotide dissociation stimulator like 4)
- DOCK5 (dedicator of cytokinesis 5)
- SYNE3 (spectrin repeat containing nuclear envelope family member 3)
- AGAP6 (ArfGAP with GTPase domain, ankyrin repeat and PH domain 6)
- RAB44 (RAB44, member RAS oncogene family)
- C9orf43 (chromosome 9 open reading frame 43)
- SRGN (serglycin)
- NDST2 (N-deacetylase and N-sulfotransferase 2)
- SPDYE2 (speedy/RINGO cell cycle regulator family member E2)
- ZNF439 (zinc finger protein 439)
- TARM1 (T cell-interacting, activating receptor on myeloid cells 1)
- SPDYE9 (speedy/RINGO cell cycle regulator family member E9)
- CD33 (CD33 molecule)
- NKTR (natural killer cell triggering receptor)
- SLC22A15 (solute carrier family 22 member 15)
- AGAP9 (ArfGAP with GTPase domain, ankyrin repeat and PH domain 9)
- UNCX (UNC homeobox)
- DNAH1 (dynein axonemal heavy chain 1)
- TEX52 (testis expressed 52)
- FAM186B (family with sequence similarity 186 member B)
- CPA3 (carboxypeptidase A3)
- AZU1 (azurocidin 1)
- AGAP5 (ArfGAP with GTPase domain, ankyrin repeat and PH domain 5)
- GOLGA8R (golgin A8 family member R)
- SPDYE2B (speedy/RINGO cell cycle regulator family member E2B)
- AFF2 (ALF transcription elongation factor 2)
- AGTPBP1 (ATP/GTP binding carboxypeptidase 1)
- CCNL1 (cyclin L1)
- MIS18BP1 (MIS18 binding protein 1)
- RNASE2 (ribonuclease A family member 2)
- PRSS57 (serine protease 57)
- NME8 (NME/NM23 family member 8)
- DENND3 (DENN domain containing 3)
- SPDYE21 (speedy/RINGO cell cycle regulator family member E21)
- SLC22A16 (solute carrier family 22 member 16)
- RGS18 (regulator of G protein signaling 18)

Gene set: AFF2-IT1
